Organism: Homo sapiens
Source: DIANA-TarBase v9

Targets supported by PAR-CLIP (102):
- FOSL2 (FOS like 2, AP-1 transcription factor subunit)
- TARDBP (TAR DNA binding protein)
- JMJD1C (jumonji domain containing 1C)
- CCNE2 (cyclin E2)
- ZBED5 (zinc finger BED-type containing 5)
- TNRC6B (trinucleotide repeat containing adaptor 6B)
- CD46 (CD46 molecule)
- XRCC4 (X-ray repair cross complementing 4)
- RFC1 (replication factor C subunit 1)
- NREP (neuronal regeneration related protein)
- FASTKD1 (FASTK mitochondrial RNA regulator 1)
- RREB1 (ras responsive element binding protein 1)
- ERC1 (ELKS/RAB6-interacting/CAST family member 1)
- PIK3R3 (phosphoinositide-3-kinase regulatory subunit 3)
- PITPNB (phosphatidylinositol transfer protein beta)
- FRRS1 (ferric chelate reductase 1)
- ANP32E (acidic nuclear phosphoprotein 32 family member E)
- LEPROTL1 (leptin receptor overlapping transcript like 1)
- TET3 (tet methylcytosine dioxygenase 3)
- CBX5 (chromobox 5)
- PTCH1 (patched 1)
- NAP1L2 (nucleosome assembly protein 1 like 2)
- ZNF37A (zinc finger protein 37A)
- ZBTB7A (zinc finger and BTB domain containing 7A)
- SQOR (sulfide quinone oxidoreductase)
- TENT2 (terminal nucleotidyltransferase 2)
- MR1 (major histocompatibility complex, class I-related)
- MRPS31 (mitochondrial ribosomal protein S31)
- KARS1 (lysyl-tRNA synthetase 1)
- C5orf15 (chromosome 5 open reading frame 15)
- COMMD1 (copper metabolism domain containing 1)
- NF1 (neurofibromin 1)
- ZNF217 (zinc finger protein 217)
- PSMA4 (proteasome 20S subunit alpha 4)
- SENP2 (SUMO specific peptidase 2)
- FMR1 (fragile X messenger ribonucleoprotein 1)
- CEP295 (centrosomal protein 295)
- SPRED1 (sprouty related EVH1 domain containing 1)
- PSMC2 (proteasome 26S subunit, ATPase 2)
- ZNF507 (zinc finger protein 507)
- SYNCRIP (synaptotagmin binding cytoplasmic RNA interacting protein)
- LCOR (ligand dependent nuclear receptor corepressor)
- NOL4L (nucleolar protein 4 like)
- CHD1 (chromodomain helicase DNA binding protein 1)
- ZNF626 (zinc finger protein 626)
- ALG11 (ALG11 alpha-1,2-mannosyltransferase)
- KCTD10 (potassium channel tetramerization domain containing 10)
- WDR26 (WD repeat domain 26)
- EPC2 (enhancer of polycomb 2)
- USP53 (ubiquitin specific peptidase 53)
- PALM2AKAP2 (PALM2 and AKAP2 fusion)
- DCLRE1A (DNA cross-link repair 1A)
- WDR82 (WD repeat domain 82)
- UBE2E1 (ubiquitin conjugating enzyme E2 E1)
- MLLT3 (MLLT3 super elongation complex subunit)
- MDM2 (MDM2 proto-oncogene)
- BCOR (BCL6 corepressor)
- INO80D (INO80 complex subunit D)
- AGPS (alkylglycerone phosphate synthase)
- SNAPC5 (small nuclear RNA activating complex polypeptide 5)
- FBN1 (fibrillin 1)
- CREBL2 (cAMP responsive element binding protein like 2)
- SESN1 (sestrin 1)
- IPO7 (importin 7)
- ACSL4 (acyl-CoA synthetase long chain family member 4)
- NFIB (nuclear factor I B)
- ZNF644 (zinc finger protein 644)
- MPV17 (mitochondrial inner membrane protein MPV17)
- POLR2B (RNA polymerase II subunit B)
- ITGAV (integrin subunit alpha V)
- NUP42 (nucleoporin 42)
- PDE7A (phosphodiesterase 7A)
- KCNQ5 (potassium voltage-gated channel subfamily Q member 5)
- UBQLN1 (ubiquilin 1)
- CDKN1A (cyclin dependent kinase inhibitor 1A)
- KPNA4 (karyopherin subunit alpha 4)
- GLCCI1 (glucocorticoid induced 1)
- PCBP2 (poly(rC) binding protein 2)
- EEA1 (early endosome antigen 1)
- KDELR2 (KDEL endoplasmic reticulum protein retention receptor 2)
- LOC128125822 (uncharacterized LOC128125822)
- MDM4 (MDM4 regulator of p53)
- DIP2A (DIP2 acetate--CoA ligase A)
- SEPHS1 (selenophosphate synthetase 1)
- SSR3 (signal sequence receptor subunit 3)
- ZMYM3 (zinc finger MYM-type containing 3)
- CBX6 (chromobox 6)
- CELF1 (CUGBP Elav-like family member 1)
- ITM2B (integral membrane protein 2B)
- ADD1 (adducin 1)
- ZNF804A (zinc finger protein 804A)
- EIF2AK3 (eukaryotic translation initiation factor 2 alpha kinase 3)
- PPP1CB (protein phosphatase 1 catalytic subunit beta)
- ZNF92 (zinc finger protein 92)
- INIP (INTS3 and NABP interacting protein)
- RAB10 (RAB10, member RAS oncogene family)
- ATG12 (autophagy related 12)
- RPL4 (ribosomal protein L4)
- PPP2R2A (protein phosphatase 2 regulatory subunit Balpha)
- SH3GL2 (SH3 domain containing GRB2 like 2, endophilin A1)
- ATXN1 (ataxin 1)
- ZC3H7A (zinc finger CCCH-type containing 7A)

microRNA: hsa-miR-3689a-5p
